# N-terminal protein N-methyltransferase activity

Organism: Dictyostelium discoideum
Source: Gene Ontology annotations
Aspect: molecular function
Evidence codes: IEA electronic annotation

Catalysis of the transfer of a methyl group from S-adenosyl-L-methionine (AdoMet) to the alpha-amino group of the N-terminal amino or imino acid residue of a protein substrate. For example, yeast Tae1p and mammalian family member METTL11A preferentially modify the N-terminal residue of substrates with the N-terminal sequence X-Pro-Lys, where X can be Pro, Ala, or Ser.

Genes annotated directly (1):
- DDB_G0269658 (hypothetical protein): enables, IEA

Identifier: GO:0071885
Parent terms: is a protein methyltransferase activity; is a S-adenosylmethionine-dependent methyltransferase activity
